Organism: Aspergillus nidulans FGSC A4
Source: Gene Ontology annotations
Aspect: cellular component
Evidence codes: IBA biological aspect of ancestor; IEA electronic annotation

Genes annotated directly (1):
- ANIA_03190 (uncharacterized protein): is active in, IBA | located in, IEA

Further genes annotated to more specific terms (15):
- ANIA_01382 (ICE2 family protein)
- ANIA_02215 (GRAM and VASt domain-containing protein)
- ANIA_02477 (anoctamin family protein)
- ANIA_03424 (oxysterol-binding protein related protein OSH3)
- ANIA_03807 (OSBP family protein)
- ANIA_03841 (putative phosphoinositide phosphatase (Sac1))
- ANIA_04208 (putative sterol o-acyltransferase (APE2))
- ANIA_04406 (putative integral ER membrane protein Scs2)
- ANIA_04992 (phospholipid:diacylglycerol acyltransferase)
- ANIA_06053 (serine/threonine protein kinase)
- ANIA_07165 (anoctamin family protein)
- ANIA_07571 (Mechanosensitive ion channel family)
- ANIA_09149 (putative membrane bound C2 domain protein (vp115))
- sey1 (dynamin-like GTPase SEY1)
- sfh5 (protein sfh5)

GO term: endoplasmic reticulum tubular network
A subcompartment of the endoplasmic reticulum consisting of tubules having membranes with high curvature in cross-section.
Identifier: GO:0071782
Synonyms: ER tubular network
Parent terms: is a endoplasmic reticulum subcompartment
Child terms with annotated genes: cortical endoplasmic reticulum (15); endoplasmic reticulum tubular network membrane (3)
